# Csrnp3 (cysteine-serine-rich nuclear protein 3)

Organism: Mus musculus
Source: DoRothEA, low-confidence levels D and E
Confidence scale: A (highest, curated) to E (lowest, predicted from motifs or co-expression)

Confidence E, positive mode of regulation (399):
Col5a1, Nek11, R3hdm1, Zc2hc1a, Sema3c, Nsun3, D3Ertd751e, Serpinb1b, Cxxc4, Olfml1, Pnma8a, Cd200r4, Mns1, Psd3, Trim2, Ankmy2, Nfkbib, Wasf1, Lrrn3, Cntnap2, Amot, Ttc8, Tbc1d4, Sema6d, Fat4,
Cadm1, Cfap418, Cyb5rl, Lum, Kif3a, Lrrc17, Zc3h6, Macrod2, Vsnl1, Dzip3, Tmem169, Ankrd29, Spin1, Tril, Frmpd4, Cilk1, Ncald, Atp6v1b1, Nfia, Islr, Zfp14, Cog6, St6galnac5, Naaladl2, Gabrg2,
Zmym4, Ccdc170, Tmem65, Cfi, Fign, Hltf, Bhlhb9, Map6, Osgepl1, Bex3, Klf12, Krt222, Ecm2, Triqk, Dbt, Gucy1a2, Etv1, Onecut2, Rpgrip1l, Zdhhc15, Cntn1, Fam78b, Gria3, Pbx1, Dennd1b,
Rab9b, Dis3l, Nbea, Dync2li1, Mmp16, Trim6, Armh4, Gal3st4, Epop, Akap6, Nrxn1, Mblac2, Bptf, Dok6, Naalad2, Crispld1, Igdcc4, Tctn1, Arl6, Frem2, Cyp39a1, Smarca2, Pcdha9, Shank2, Cep57l1,
Sesn3, Syt1, Dglucy, Dlg3, Grpel1, Fgf14, Dgkb, Mettl15, Efcab7, Fam171b, Cdc42bpa, Unc5c, Msh2, Tbc1d5, Mllt3, Arb2a, Slc25a12, Tenm4, Nudt6, Aplp1, Cpeb3, Pbx3, Fam227b, Crppa, Cacnb4,
Dock10, Raver2, Cttnbp2, Plppr4, Cep128, Col3a1, Cracd, Slc38a11, Fut10, Tnfsf13b, Ccdc191, Scn2b, Slf2, Slc2a13, Cntn3, Kitl, Tet1, Wnk3, Smyd2, Scn3a, Casp8ap2, Grip2, B3galnt1, B4galt6, Zswim5,
Slc30a4, Runx1t1, Bend6, Cd200r2, Rasa1, Tnrc6b, Arpin, Dhfr, Tnfrsf19, Rbm43, Sars1, Gucy1a1, Tbc1d19, Peg10, Efnb3, Carf, Vps45, Bbs9, Aspa, Pde5a, Stmn2, Mtbp, Tram1l1, Slc39a10, C2cd5,
Tmem178b, Arl15, Rcbtb2, Scai, Zfp618, Tmx4, Dusp19, Stambpl1, Ccdc171, Tmod2, Jam2, Tbc1d8b, Ift80, Tmem17, Scn2a, Cmbl, Fgf12, Ano1, Atp8a1, Irak1bp1, Frrs1l, Scamp1, Pclo, Kbtbd6, Zfp445,
Dmgdh, Kcnj3, Rnf180, Extl2, Cd200r3, Nubpl, Cbr4, Rarb, Kank4, Pgr, Pabpc4l, Tlr3, Dcx, Epha3, Pfkm, Nrep, Cdh24, Clasp2, Slc6a1, Entpd3, Skp2, Cnpy4, Thnsl1, Clec11a, B4gat1,
Sgce, Eeig2, Nthl1, Elovl2, Lrrcc1, Grip1, Zfhx4, Pacrg, Pcdhb16, Nynrin, Ttll1, Pkia, Ankrd50, Pus7l, Atxn7l1, Asxl3, Spin4, Fam217b, Lrrtm3, Scn3b, Zfp78, Nfib, Rassf9, Efcab11, Rabgap1l,
Ccdc152, Map9, Elavl2, Zbtb14, Zranb3, Il17rd, Acox2, Thy1, Mcc, Flrt2, Plp1, Zfp704, Angpt1, Agl, Dzip1, Tmem130, Cercam, Tmem25, Aasdh, Zfp521, Ptch2, Fam135b, Adamts12, Gck, Atp1b2,
Lrrtm1, Hfe, Ppip5k2, Epb41l2, Cyp4x1, Caps2, Slc8a1, Astn2, Frem1, Tmem14a, Cxcl12, Aldh1l2, Zfp248, Zmat3, Camk1g, Mapk10, Pxmp4, Kcnip4, Kcnn3, Morn4, Nckap5, Ccdc112, Etfbkmt, Srgap3, Cdkl5,
Klhl3, 1700003E16Rik, Cc2d2a, Ddx60, Nid2, Prepl, Atrnl1, Exd2, Ank2, Nol4, Slc25a40, Ophn1, Cadm2, Adam22, Gnptab, Col1a2, Galnt11, Tmem179, Fkbp9, Ppm1h, Peak1, Kif3c, Tmem144, Zbtb41, Nek1,
Kbtbd7, Bbs10, Cd200r1, Ric8b, Inpp4b, Ano4, Tcf4, Lclat1, Frk, Skic3, Unc80, Zfp236, Sanbr, Hmcn1, Wdr7, Cdk14, Ptprn2, Slc18b1, Anks1b, Zc4h2, Abi2, Fam13c, Togaram1, Nav3, Cetn3,
Pecr, Rhog, 2700049A03Rik, Arhgef9, Crmp1, Dmxl2, Rasal2, Vwa8, Mbnl3, Napepld, Nr3c2, Bicral, Tagln3, Dnah6, Prkacb, Gng2, Adgrl2, Fkbp7, Scube2, Alkbh8, Serpinb1c, Fam168a, Asic1, Nme5, Nap1l3,
Hdac9, Fry, Phyhipl, Glt8d2, Lyrm7, Ptn, Ralgps1, Spef2, Uba7, Atf7ip, Btbd8, Snap91, Dclk1, Igip, Lca5, Mrap2, 1110032F04Rik, Erich3, P2rx7, Ctps2, Cep41, Arhgap28, Hmgcll1, Serpinb1a
